# protein-macromolecule adaptor activity

Organism: Gallus gallus
Source: Gene Ontology annotations
Aspect: molecular function
Further genes annotated only to more specific terms: 449
Evidence codes: IBA biological aspect of ancestor; IEA electronic annotation; IPI physical interaction; ISS sequence or structural similarity

An adaptor activity that brings together two or more macromolecules in contact, permitting those molecules to function in a coordinated way. The adaptor can bring together two proteins, or a protein and another macromolecule such as a lipid or a nucleic acid.

Genes annotated directly (5):
- CD3E (CD3 epsilon subunit of T-cell receptor complex): enables, IEA; ISS
- FGA (fibrinogen alpha chain): enables, IPI with UniProtKB:O93568, FGB PMID:11601975; IBA
- FGB (fibrinogen beta chain): enables, IPI with UniProtKB:O93568, UniProtKB:P14448 PMID:11601975; IBA
- HSPA8 (heat shock protein family A (Hsp70) member 8): enables, IEA; ISS
- MOB4 (MOB family member 4, phocein): enables, ISS

Genes annotated directly: enables, IBA (75):
RAD52, SH3GL2, EPC2, SH3D19, SH3GLB1, SH3BGRL2, APH1B, OSTC, CLNK, LOC107050638, REPS2, PLS3, NDC1, DTL, CD2AP, RIMBP2, CNKSR2, LOC107049991, SH2D4B, SNX17, TMED8, THOC5, BAIAP2, PATL2, GOLGA5,
WIPI2, EHD3, LOC121107545, RANBP10, SH2D6, CEP55, ORC4, PEX5, SORBS2, STRIP2, TRDN, PEX5L, ITSN1, CNKSR3, EPS15L1, RAPH1, PATL1, SH3KBP1, BAIAP2L1, SH3GLB2, LOC121107589, REPS1, WDR45B, APBB1IP, SH2D4A,
SH3GL1, A0A8V0Y811, IPCEF1, STRN, ITSN2, EPS15, FGL1B, AAAS, GID8, SPRYD3, VPS11, ARPC5L, LIN7C, COMMD1, ANK1, VPS18, SH3BGR, SH3GL3, BAIAP2L2, MNAT1, PDZD11, PLS1, GRB7, SH2D2A, PHAX

Genes annotated directly: enables, IEA (116):
- A0A8V0YJ50
- ACAD9 (acyl-CoA dehydrogenase family member 9)
- AKIRIN2 (akirin 2)
- AMFR (autocrine motility factor receptor)
- ARF6 (ADP ribosylation factor 6)
- ARHGAP26 (Rho GTPase activating protein 26)
- ATP1B1 (ATPase Na+/K+ transporting subunit beta 1)
- ATP1B3 (ATPase Na+/K+ transporting subunit beta 3)
- AXIN1 (axin 1)
- BAG3 (BCL2 associated athanogene 3)
- BBS4 (Bardet-Biedl syndrome 4)
- BRCA2 (BRCA2, DNA repair associated)
- BRD9 (bromodomain containing 9)
- CACHD1 (cache domain containing 1)
- CALR (calreticulin)
- CAV1 (caveolin 1)
- CAV2 (caveolin 2)
- CBX5 (chromobox 5)
- CD247 (CD247 molecule)
- CEP152 (centrosomal protein 152)
- CEP97 (centrosomal protein 97)
- CNTLN (centlein, centrosomal protein)
- COL1A2 (collagen type I alpha 2 chain)
- CRADD (CASP2 and RIPK1 domain containing adaptor with death domain)
- CRK (CRK proto-oncogene, adaptor protein)
- CSTPP1 (centriolar satellite-associated tubulin polyglutamylase complex regulator 1)
- DDB1 (damage specific DNA binding protein 1)
- DDX20 (DEAD-box helicase 20)
- DGCR8 (DGCR8, microprocessor complex subunit)
- DYNC1LI1 (dynein cytoplasmic 1 light intermediate chain 1)
- ELOF1 (elongation factor 1 homolog)
- ERLEC1 (endoplasmic reticulum lectin 1)
- EXOC7 (exocyst complex component 7)
- FADD (Fas associated via death domain)
- FAF2 (Fas associated factor family member 2)
- FAM120C (family with sequence similarity 120C)
- FAM210B (family with sequence similarity 210 member B)
- FBXO3 (F-box protein 3)
- FBXW7 (F-box and WD repeat domain containing 7)
- FKBP5 (FK506 binding protein 5)
- FRMD4A (FERM domain containing 4A)
- FSCN1 (fascin actin-bundling protein 1)
- FSCN2 (fascin actin-bundling protein 2, retinal)
- GAS6 (growth arrest specific 6)
- GATAD2A (GATA zinc finger domain containing 2A)
- GMEB1 (glucocorticoid modulatory element binding protein 1)
- GORAB (golgin, RAB6 interacting)
- GPHN (gephyrin)
- GRB10 (growth factor receptor bound protein 10)
- GRB2 (growth factor receptor bound protein 2)
- INSC (INSC spindle orientation adaptor protein)
- IQCB1 (IQ motif containing B1)
- JCHAIN (joining chain of multimeric IgA and IgM)
- KANK1 (KN motif and ankyrin repeat domains 1)
- LAMP2 (lysosomal associated membrane protein 2)
- LOC107051250 (striatin-4-like)
- LOC107051449 (beta-arrestin-1)
- MAPKAP1 (mitogen-activated protein kinase associated protein 1)
- MICALL1 (MICAL like 1)
- MIS18A (MIS18 kinetochore protein A)
- MLPH (melanophilin)
- MLST8 (MTOR associated protein, LST8 homolog)
- MORC4 (MORC family CW-type zinc finger 4)
- MORN3 (MORN repeat containing 3)
- MRPS36 (mitochondrial ribosomal protein S36)
- MYO1F (myosin IF)
- NCSTN (nicastrin)
- NEFL (neurofilament, light polypeptide)
- NMD3 (NMD3 ribosome export adaptor)
- NOLC1 (nucleolar and coiled-body phosphoprotein 1)
- OPTN (optineurin)
- PACSIN2 (protein kinase C and casein kinase substrate in neurons 2)
- PAK4 (p21 (RAC1) activated kinase 4)
- PARD6A (par-6 partitioning defective 6 homolog alpha (C. elegans))
- PCM1 (pericentriolar material 1)
- PDCD6 (programmed cell death 6)
- PPP1R21 (protein phosphatase 1 regulatory subunit 21)
- PPP4R2 (protein phosphatase 4 regulatory subunit 2)
- PPTC7 (PTC7 protein phosphatase homolog)
- PRPF6 (pre-mRNA processing factor 6)
- RAB11FIP3 (RAB11 family interacting protein 3)
- RAB3A (RAB3A, member RAS oncogene family)
- RACGAP1 (Rac GTPase activating protein 1)
- RAD50 (RAD50 double strand break repair protein)
- RAD54B (RAD54 homolog B (S. cerevisiae))
- RAPSN (receptor associated protein of the synapse)
- RBM33 (RNA binding motif protein 33)
- RHOU (ras homolog family member U)
- SART3 (squamous cell carcinoma antigen recognized by T-cells 3)
- SH2D1A (SH2 domain containing 1A)
- SHARPIN (SHANK associated RH domain interactor)
- SIKE1 (suppressor of IKBKE 1)
- SLC35D3 (solute carrier family 35 member D3)
- SMDT1 (single-pass membrane protein with aspartate rich tail 1)
- SQSTM1 (sequestosome 1)
- STAP1 (signal transducing adaptor family member 1)
- STEEP1 (STING1 ER exit protein 1)
- TASOR (transcription activation suppressor)
- TAX1BP1 (Tax1 binding protein 1)
- TIRAP (TIR domain containing adaptor protein)
- TJP2 (tight junction protein 2)
- TMA16 (translation machinery associated 16 homolog)
- TOMM70 (translocase of outer mitochondrial membrane 70)
- TPGS1 (tubulin polyglutamylase complex subunit 1)
- TPGS2 (tubulin polyglutamylase complex subunit 2)
- TRADD (TNFRSF1A associated via death domain)
- TRAF1 (TNF receptor associated factor 1)
- TRAF2 (TNF receptor associated factor 2)
- TRAF3IP3 (TRAF3 interacting protein 3)
- TRAF6 (TNF receptor associated factor 6)
- TRIM32 (tripartite motif containing 32)
- UBL7 (ubiquitin like 7)
- ULK4 (unc-51 like kinase 4)
- WARS (tryptophanyl-tRNA synthetase)
- XRCC4 (X-ray repair cross complementing 4)
- ZC3H18 (zinc finger CCCH-type containing 18)

Genes annotated directly: enables, IBA; IEA (18):
INTS4, STRIP1, EHD4, MSL1, MCUR1, CNKSR1, RPTOR, PEX14, GRB14, NUFIP1, PLIN1, BECN1, SNX27, CHPF, TMEM81, INTS6, TCAP, CHPF2

Identifier: GO:0030674
Synonyms: protein binding, bridging
Parent terms: is a molecular adaptor activity
Child terms with annotated genes: guanyl-nucleotide exchange factor adaptor activity (1); soluble NSF attachment protein activity (2); SNAP receptor activity (25); cytoskeletal adaptor activity (16); signaling adaptor activity (83); protein-membrane adaptor activity (60); ubiquitin-like protein reader activity (17); cargo adaptor activity (25); chromatin-protein adaptor activity (90); kinetochore adaptor activity (2); protein-RNA adaptor activity (27); molecular condensate scaffold activity (33); enzyme-substrate adaptor activity (120); autophagy cargo adaptor activity (3)
